positive regulation of acute inflammatory response (GO:0002675)
Sus scrofa, miEAA, GO Annotations mature

microRNAs (1):
ssc-miR-92a
